Structure: ABplaaaaaap
Species: Caenorhabditis elegans
Database: WormBase anatomy annotations
Description: embryonic cell, dies in hermaphrodite but comes a cephalic neuron in male.
Identifier: WBbt:0006541
Parent terms: is a embryonic cell

Genes expressed here (4):
- elt-6 (Transcription factor elt-6): WBPaper00004833
- egl-18 (Putative transcription factor egl-18): WBPaper00004833
- ten-1 (EGF-like domain-containing protein;Teneurin-1;Tox-GHH domain-containing protein): WBPaper00025239
- hcp-3 (Histone H3-like centromeric protein hcp-3): uncertain, WBPaper00005281
